ATPase activator activity
Candidozyma auris, Gene Ontology annotations

Binds to and increases the activity of an ATP hydrolysis activity.

Identifier: GO:0001671
Synonyms: ATPase stimulator activity
Parent terms: is a molecular function activator activity
Aspect: molecular function
Evidence codes: IEA electronic annotation

Genes annotated directly: enables, IEA (5):
B9J08_003387 CJI97_002823 B9J08_005113 B9J08_000628 CJI97_005454
